Palbociclib
Homo sapiens, DSigDB

Evidence: Therapeutic Target Database

Multitarget (4):
CDK6, CDK4, DRD4, DRD2

Drug s (4):
CDK4, CDK6, DRD2, DRD4

Inhibitor (2):
CDK4, CDK6

Antagonist (2):
DRD4 DRD2
